# Prominent fingertip pads

Organism: Homo sapiens
Source: Human Phenotype Ontology gene annotations

A soft tissue prominence of the ventral aspects of the fingertips. The term "persistent fetal fingertip pads" is often used as a synonym, but should better not be used because it implies knowledge of history of the patient which often does not exist.

Genes with this phenotype in their diseases (52):
- ADNP (activity dependent neuroprotector homeobox): ADNP-related multiple congenital anomalies - intellectual disability - autism spectrum disorder (OMIM:615873, 1/10)
- AHDC1 (AT-hook DNA binding motif containing 1): AHDC1-related intellectual disability - obstructive sleep apnea - mild dysmorphism syndrome (OMIM:615829, 1/4)
- ARID1B (AT-rich interaction domain 1B): Coffin-Siris syndrome 1 (OMIM:135900)
- ATN1 (atrophin 1): congenital hypotonia, epilepsy, developmental delay, and digital anomalies (OMIM:618494, 1/8)
- BCOR (BCL6 corepressor): microphthalmia, syndromic 1 (OMIM:309800, 4/4)
- CAPRIN1 (cell cycle associated protein 1): neurodevelopmental disorder with language impairment, autism, and attention deficit-hyperactivity disorder (OMIM:620782, 2/12)
- CCDC22 (CCC complex scaffolding subunit CCDC22): Ritscher-Schinzel syndrome 2 (OMIM:300963, 2/2)
- CHD1 (chromodomain helicase DNA binding protein 1): Pilarowski-Bjornsson syndrome (OMIM:617682, 2/5)
- CREBBP (CREB binding lysine acetyltransferase): Rubinstein-Taybi syndrome due to CREBBP mutations (OMIM:180849)
- CTCF (CCCTC-binding factor): CTCF-related neurodevelopmental disorder (ORPHA:363611, occasional); CTCF-related neurodevelopmental disorder (OMIM:615502, 1/46)
- DDX59 (DEAD-box helicase 59): orofaciodigital syndrome V (OMIM:174300, 1/1)
- DEAF1 (DEAF1 transcription factor): intellectual disability, autosomal dominant 24 (OMIM:615828, 2/4)
- DHX30 (DExH-box helicase 30): neurodevelopmental disorder with severe motor impairment and absent language (OMIM:617804, 2/12)
- EBF3 (EBF transcription factor 3): Distal deletion 10q syndrome (ORPHA:96148, very rare)
- EMC1 (ER membrane protein complex subunit 1): Global developmental delay-visual anomalies-progressive cerebellar atrophy-truncal hypotonia syndrome (ORPHA:480898, frequent); cerebellar atrophy, visual impairment, and psychomotor retardation; (OMIM:616875, 3/7)
- EP300 (EP300 lysine acetyltransferase): Rubinstein-Taybi syndrome due to CREBBP mutations (OMIM:180849); Rubinstein-Taybi syndrome due to EP300 haploinsufficiency (OMIM:613684, 2/3)
- EZH2 (enhancer of zeste 2 polycomb repressive complex 2 subunit): Weaver syndrome (OMIM:277590, 3/3)
- FOXP1 (forkhead box P1): FOXP1 Syndrome (ORPHA:391372, occasional)
- FOXP2 (forkhead box P2): 7q31 microdeletion syndrome (ORPHA:251061, occasional)
- GJA5 (gap junction protein alpha 5): chromosome 1q21.1 deletion syndrome (OMIM:612474, 1/21)
- GJA8 (gap junction protein alpha 8): chromosome 1q21.1 deletion syndrome (OMIM:612474, 1/21)
- H3-3B (H3.3 histone B): Bryant-Li-Bhoj neurodevelopmental syndrome 2 (OMIM:619721, 2/13)
- H4C5 (H4 clustered histone 5): Tessadori-Van Haaften neurodevelopmental syndrome 3 (OMIM:619950, 1/17)
- HNRNPH2 (heterogeneous nuclear ribonucleoprotein H2): intellectual developmental disorder, X-linked, syndromic, Bain type (OMIM:300986, 1/6)
- JARID2 (jumonji and AT-rich interaction domain containing 2): developmental delay with variable intellectual disability and dysmorphic facies (OMIM:620098, 2/16)
- KANSL1 (KAT8 regulatory NSL complex subunit 1): Koolen-de Vries syndrome (OMIM:610443, frequent)
- KDM2B (lysine demethylase 2B): neurodevelopmental disorder with congenital cardiac defects and variable renal and ocular abnormalities (OMIM:621474, 1/1)
- KDM6A (lysine demethylase 6A): Kabuki syndrome (ORPHA:2322, frequent); Kabuki syndrome 2 (OMIM:300867, 2/2); Kabuki syndrome 1 (OMIM:147920, 31/39)
- KDM6B (lysine demethylase 6B): neurodevelopmental disorder with coarse facies and mild distal skeletal abnormalities (OMIM:618505, 2/3)
- KMT2D (lysine methyltransferase 2D): Kabuki syndrome (ORPHA:2322, frequent); Kabuki syndrome 1 (OMIM:147920, 31/39)
- KPTN (kaptin, actin binding protein): macrocephaly-developmental delay syndrome (OMIM:615637, 2/9)
- LZTR1 (leucine zipper like post translational regulator 1): Noonan syndrome 2 (OMIM:605275, 3/20)
- MAP1B (microtubule associated protein 1B): periventricular nodular heterotopia 9 (OMIM:618918, 1/1)
- MED12 (mediator complex subunit 12): FG syndrome 1 (OMIM:305450)
- MED12L (mediator complex subunit 12L): Nizon-Isidor syndrome (OMIM:618872, 1/7)
- NAA10 (N-alpha-acetyltransferase 10, NatA catalytic subunit): microphthalmia, syndromic 1 (OMIM:309800, 4/4)
- NFIX (nuclear factor I X): Marshall-Smith syndrome (OMIM:602535, 8/14)
- NOS3 (nitric oxide synthase 3): Moyamoya Disease 8 (OMIM:621469, 1/2)
- NOTCH3 (notch receptor 3): autosomal recessive cerebral arteriopathy with subcortical infarcts and leukoencephalopathy 1 (OMIM:621295, 1/16)
- NR2F1 (nuclear receptor subfamily 2 group F member 1): Bosch-Boonstra-Schaaf optic atrophy syndrome (OMIM:615722, 1/6)
- NXN (nucleoredoxin): robinow syndrome, autosomal recessive 2 (OMIM:618529, 2/3)
- PAK3 (p21 (RAC1) activated kinase 3): intellectual developmental disorder, X-linked 30 (OMIM:300558, 5/5)
- PKDCC (protein kinase domain containing, cytoplasmic): rhizomelic limb shortening with dysmorphic features (OMIM:618821, 1/2)
- PRR12 (proline rich 12): neuroocular syndrome 1 (OMIM:619539, 1/3)
- RPS23 (ribosomal protein S23): brachycephaly, trichomegaly, and developmental delay (OMIM:617412, 2/2)
- RUSC2 (RUN and SH3 domain containing 2): intellectual developmental disorder, autosomal recessive 61 (OMIM:617773, 2/3)
- SLC35C1 (solute carrier family 35 member C1): leukocyte adhesion deficiency type II (OMIM:266265, 2/2)
- TBL1XR1 (TBL1X/Y related 1): Pierpont syndrome (OMIM:602342, 6/6); Pierpont syndrome (ORPHA:487825, frequent)
- TCF4 (transcription factor 4): Pitt-Hopkins syndrome (OMIM:610954, 2/6)
- WAC (WW domain containing adaptor with coiled-coil): Facial dysmorphism-developmental delay-behavioral abnormalities syndrome due to WAC point mutation (ORPHA:466950, occasional)
- ZNF292 (zinc finger protein 292): intellectual developmental disorder, autosomal dominant 64 (OMIM:619188, 1/15)
- ZNF407 (zinc finger protein 407): short stature, impaired intellectual development, microcephaly, hypotonia, and ocular anomalies (OMIM:619557, 1/2)

Genes in whose patients this phenotype was looked for and not seen (1):
- ARID2 (AT-rich interaction domain 2): Coffin-Siris syndrome 6 (OMIM:617808, 0/2)

Identifier: HP:0001212
Synonyms: Persistence of fingerpads; Persistent fetal fingertip pads; Persistent foetal fingertip pads; Prominent finger pads
Parent terms: is a Abnormal fingertip morphology; is a Prominent digit pad
